detection of cell density (GO:0060245)
Mus musculus, miEAA, GO Annotations indirect mature

microRNAs (12):
- mmu-miR-377-3p
- mmu-miR-301b-3p
- mmu-miR-466f-3p
- mmu-miR-466o-3p
- mmu-miR-17-5p
- mmu-miR-466m-3p
- mmu-miR-26a-5p
- mmu-miR-1b-5p
- mmu-miR-425-5p
- mmu-miR-451a
- mmu-miR-19b-3p
- mmu-miR-758-3p
